Term: adrenal medulla
Species: Homo sapiens
Database: TISSUES (Jensen lab), knowledge channel; confidence from 1 to 5
Description: The inner, reddish-brown portion of the adrenal glands that synthesizes, stores, and releases epinephrine and norepinephrine.
Identifier: BTO:0000049
Parent terms: part of adrenal gland
Aspect: BrendaTissueOBO

Genes annotated directly (2):
- CHGB (chromogranin B): confidence 4, UniProtKB-RC
- TAC1 (tachykinin precursor 1): confidence 4, UniProtKB-RC
